Organism: Macaca mulatta
Source: Gene Ontology annotations
Aspect: biological process
Evidence codes: IEA electronic annotation

Genes annotated directly (1):
- SIRT1 (sirtuin 1): involved in, IEA

GO term: pyrimidine dimer repair by nucleotide-excision repair
The repair of UV-induced T-T, C-T, and C-C dimers by the recognition and removal of the damaged DNA strand from the DNA helix as an oligonucleotide. The small gap left in the DNA helix is filled in by the sequential action of DNA polymerase and DNA ligase.
Identifier: GO:0000720
Parent terms: is a nucleotide-excision repair; is a pyrimidine dimer repair
